Organism: Homo sapiens
Source: Harmonizome dataset DisGeNET Gene-Disease Associations
Set type: disease
Association: gene-disease associations curated from genetic association studies
Measurement: genetic association by data aggregation from genome-wide association and other genetic association studies

Genes (79):
- TNF (tumor necrosis factor)
- TIMP1 (TIMP metallopeptidase inhibitor 1)
- NOS2 (nitric oxide synthase 2)
- IL1A (interleukin 1 alpha)
- SBDS (SBDS ribosome maturation factor)
- MEFV (MEFV innate immunity regulator, pyrin)
- STAT4 (signal transducer and activator of transcription 4)
- NELFCD (negative elongation factor complex member C/D)
- IL1B (interleukin 1 beta)
- DEFB1 (defensin beta 1)
- STAT2 (signal transducer and activator of transcription 2)
- IL23R (interleukin 23 receptor)
- ORAI1 (ORAI calcium release-activated calcium modulator 1)
- NLRP3 (NLR family pyrin domain containing 3)
- CARMIL2 (capping protein regulator and myosin 1 linker 2)
- UBAC2 (UBA domain containing 2)
- IL12A (interleukin 12A)
- IL17F (interleukin 17F)
- PRKDC (protein kinase, DNA-activated, catalytic subunit)
- CCR1 (C-C motif chemokine receptor 1)
- SOCS1 (suppressor of cytokine signaling 1)
- IL13 (interleukin 13)
- KLRC4 (killer cell lectin like receptor C4)
- OTULIN (OTU deubiquitinase with linear linkage specificity)
- CCR3 (C-C motif chemokine receptor 3)
- HLA-DRB1 (major histocompatibility complex, class II, DR beta 1)
- HLA-DQB1 (major histocompatibility complex, class II, DQ beta 1)
- ACE (angiotensin I converting enzyme)
- IL4R (interleukin 4 receptor)
- TLR5 (toll like receptor 5)
- ATN1 (atrophin 1)
- IL6 (interleukin 6)
- PON1 (paraoxonase 1)
- CD40 (CD40 molecule)
- IL1RN (interleukin 1 receptor antagonist)
- ERAP1 (endoplasmic reticulum aminopeptidase 1)
- PRKCD (protein kinase C delta)
- TLR4 (toll like receptor 4)
- LTA (lymphotoxin alpha)
- MMP2 (matrix metallopeptidase 2)
- HLA-B (major histocompatibility complex, class I, B)
- MVK (mevalonate kinase)
- IFNG (interferon gamma)
- DNAJC21 (DnaJ heat shock protein family (Hsp40) member C21)
- IL17RC (interleukin 17 receptor C)
- MTHFR (methylenetetrahydrofolate reductase)
- ELANE (elastase, neutrophil expressed)
- FASLG (Fas ligand)
- RASGRP1 (RAS guanyl releasing protein 1)
- HSPD1 (heat shock protein family D (Hsp60) member 1)
- TBX1 (T-box transcription factor 1)
- NOS3 (nitric oxide synthase 3)
- IL10 (interleukin 10)
- IL4 (interleukin 4)
- FAS (Fas cell surface death receptor)
- HSPA14 (heat shock protein family A (Hsp70) member 14)
- TLR2 (toll like receptor 2)
- SLC6A4 (solute carrier family 6 member 4)
- CRP (C-reactive protein)
- EFL1 (elongation factor like GTPase 1)
- NLRP12 (NLR family pyrin domain containing 12)
- VPS13B (vacuolar protein sorting 13 homolog B)
- SRP54 (signal recognition particle 54)
- VCAM1 (vascular cell adhesion molecule 1)
- MMP9 (matrix metallopeptidase 9)
- CD86 (CD86 molecule)
- NOD2 (nucleotide binding oligomerization domain containing 2)
- PEPD (peptidase D)
- DCLRE1C (DNA cross-link repair 1C)
- C4A (complement C4A (Chido/Rodgers blood group))
- ITK (IL2 inducible T cell kinase)
- SELE (selectin E)
- HLA-DQA1 (major histocompatibility complex, class II, DQ alpha 1)
- ITGA4 (integrin subunit alpha 4)
- TG (thyroglobulin)
- TCIRG1 (T cell immune regulator 1, ATPase H+ transporting V0 subunit a3)
- CASP10 (caspase 10)
- GFI1 (growth factor independent 1 transcriptional repressor)
- NCF4 (neutrophil cytosolic factor 4)

Gene set: Recurrent Aphthous Ulcer
Link: https://www.disgenet.org/browser/0/1/0/C2937365
